Set: Norovirus Hu/GII.4/Jiangsu1/2011/CHN full_polyprotein 1..1699
Species: Homo sapiens
Database: Enrichr library Virus-Host PPI P-HIPSTer 2020
Set type: human proteins that interact, or are predicted to interact, with a virus or viral protein
Resource: http://phipster.org/

Genes (46):
CD8A, ATM, NPM1, YWHAZ, CSNK2A1, HSP90AA1, ABL1, VCAM1, VCP, CTNNB1, TERF2, SQSTM1, YWHAB, ELAVL1, TP53, FN1, EP300, TRIB3, YWHAQ, YWHAE, BAG3, BRCA1, CUL1, STAT1, TERF1,
HSP90AB1, YWHAH, TRAF2, SERPINF2, EGFR, MSN, APP, PKM, SRC, SUMO2, LILRB1, TARS1, YWHAG, GRB2, SFN, ESR1, TAP2, CALR, CBX5, CDK2, STAT3
